Disease: corneal dystrophy
Species: Rattus norvegicus
Database: Alliance of Genome Resources disease annotations
Description: Bilateral hereditary disorders of the cornea, usually autosomal dominant, which may be present at birth but more frequently develop during adolescence and progress slowly throughout life. Central macular dystrophy is transmitted as an autosomal recessive defect.
Identifier: DOID:2566
Synonyms: CORNEAL DYSTROPHY, DOMINANT/RECESSIVE; Corneal Stromal Dystrophy; Groenouw's Dystrophies; Groenouw Dystrophies; hereditary corneal dystrophies; hereditary corneal dystrophy
Parent terms: is a corneal disease; is a Hereditary Eye Diseases
Child terms with annotated genes: Bietti crystalline corneoretinal dystrophy (1); epithelial and subepithelial dystrophy (6); epithelial-stromal TGFBI dystrophy (4); stromal dystrophy (5); corneal endothelial dystrophy (10); posterior polymorphous corneal dystrophy (5); foveal hypoplasia 1 (1); aniridia 1 (1); Sveinsson chorioretinal atrophy (1); corneal dystrophy-perceptive deafness syndrome (1); spondylometaphyseal dysplasia with corneal dystrophy (1)
Evidence codes: IEA electronic annotation

Associated genes (6):
- Elovl4 (ELOVL fatty acid elongase 4): implicated via orthology, IEA based on ELOVL4 (Hsa)
- Kera (keratocan): implicated via orthology, IEA based on KERA (Hsa)
- Krt12 (keratin 12): implicated via orthology, IEA based on KRT12 (Hsa)
- Tacstd2 (tumor-associated calcium signal transducer 2): implicated via orthology, IEA based on TACSTD2 (Hsa)
- Tgfbi (transforming growth factor, beta induced): implicated via orthology, IEA based on TGFBI (Hsa), Tgfbi (Mmu)
- Vsx1 (visual system homeobox 1): implicated via orthology, IEA based on VSX1 (Hsa)

Further genes annotated to more specific terms (24):
Agbl1, C3, Cdkn1a, Chst4, Chst6, Clu, Col17a1, Col8a2, Cyp4v3, Dcn, Grhl2, Gsn, Loxhd1, Mcoln1, Ovol2, Pax6, Pikfyve, Plcb3, Prdx3, Slc4a11, Tcf4, Tead1, Ubiad1, Zeb1
